Organism: Rattus norvegicus
Source: PathWhiz, Enrichment Map gene sets
Note: members projected from human orthologs

Genes (25):
Ptges, Cyp4f4, Tbxas1, Cbr1, Cyp4f18, Cyp4f17, Ptgis, Gpx1, Cyp2u1, Alox12b, Lta4h, Ltc4s, Ptgs2, Alox15, Ephx2, Cyp2j4, Cyp2e1, Akr1c3, Cyp2b2, Ptgs1, Alox12, Ptgds, Prxl2b, Alox5, Alox15b

Pathway: Diclofenac Action Pathway
Identifier: PW000135
